GOBP_NEGATIVE_REGULATION_OF_LIPASE_ACTIVITY
Mus musculus, MSigDB 2026.2.Mm, GO biological process

negative regulation of lipase activity

Exact source: GO:0060192

Members (6):
Angptl8 Apoa2 Angptl4 Apoa1 Plin5 Por
